# negative regulation of chaperone-mediated autophagy

Organism: Bos taurus
Source: Gene Ontology annotations
Aspect: biological process
Evidence codes: IEA electronic annotation

Any process that stops, prevents or reduces the frequency, rate or extent of chaperone-mediated autophagy.

Genes annotated directly (3):
- CTSA (cathepsin A): involved in, IEA
- SNCA (synuclein alpha): involved in, IEA
- SNRNP70 (small nuclear ribonucleoprotein U1 subunit 70): involved in, IEA

Identifier: GO:1904715
Synonyms: down regulation of chaperone-mediated autophagy; down-regulation of chaperone-mediated autophagy; downregulation of chaperone-mediated autophagy
Parent terms: is a negative regulation of autophagy; is a negative regulation of protein catabolic process; is a regulation of chaperone-mediated autophagy
Regulates: negatively regulates chaperone-mediated autophagy
